Organism: Homo sapiens
Source: Alliance of Genome Resources disease annotations
Evidence codes: IAGP association of genotype and phenotype; IEA electronic annotation

Associated genes (4):
- KDM5D (lysine demethylase 5D): implicated via orthology, IEA based on Kdm5 (Dme)
- KDM5A (lysine demethylase 5A): implicated via orthology, IEA based on Kdm5 (Dme)
- KDM5C (lysine demethylase 5C): implicated via orthology, IEA based on Kdm5 (Dme), Kdm5c (Mmu) | implicated, IAGP PMID:22326837; IAGP
- KDM5B (lysine demethylase 5B): implicated via orthology, IEA based on Kdm5 (Dme)

Disease: syndromic X-linked intellectual disability Claes-Jensen type
A syndromic X-linked intellectual disability characterized by severe intellectual deficit associated with variable clinical manifestations including spasticity, cryptorchidism, maxillary hypoplasia, alopecia areata, epilepsy, short stature, impaired speech and behavioral problems that has material basis in mutation in the KDM5C gene on chromosome Xp11.
Identifier: DOID:0060809
Synonyms: KDM5C-related condition; KDM5C-related disorder; MRXS16; MRXSCJ; MRXSJ; syndromic X-linked intellectual developmental disorder 16
Parent terms: is a syndromic X-linked intellectual disability; is a X-linked recessive disease
